IL10RA (Homo sapiens): relations recorded in curated interaction databases

IL10RA interacts with ATP6V0C (IntAct) [PMID 32296183]; BTRC (IntAct/BioGRID) [PMID 22087322, 32296183]; C1QL4 (IntAct/BioGRID) [PMID 32296183]; CD302 (IntAct) [PMID 32296183]; CDS2 (IntAct/BioGRID) [PMID 32296183]; CMTM3 (IntAct/BioGRID) [PMID 32296183]; GYPA (IntAct) [PMID 32296183]; HACD1 (IntAct/BioGRID) [PMID 32296183]; HACD2 (IntAct) [PMID 32296183]; IL10 (IntAct/DIP/BioGRID/HPRD) [PMID 7759550, 8120391, 8248239, 10231374, 11485736, 11717514 and 3 more]; IL10RB (BioGRID/HPRD) [PMID 9312047]; JAK1 (BIND/BioGRID/HPRD) [PMID 12133952, 12374810]; MAL (IntAct/BioGRID) [PMID 32296183]; NIPAL4 (IntAct/BioGRID) [PMID 32296183]; PLPP6 (IntAct/BioGRID) [PMID 32296183]; RUSF1 (IntAct/BioGRID) [PMID 32296183]; SELENOK (IntAct/BioGRID) [PMID 32296183]; SLC30A2 (IntAct) [PMID 32296183]; SLC38A7 (IntAct/BioGRID) [PMID 32296183]; SLC66A2 (IntAct/BioGRID) [PMID 32296183]; SLC7A14 (IntAct/BioGRID) [PMID 32296183]; SMCO4 (IntAct/BioGRID) [PMID 32296183]; TMEM242 (IntAct/BioGRID) [PMID 32296183]; TMEM60 (IntAct) [PMID 32296183]; TMUB2 (IntAct/BioGRID) [PMID 32296183].
IL10RA interacts with VAMP5 (IntAct) [PMID 32296183]; YIPF6 (IntAct/BioGRID) [PMID 32296183].
IL10RA is in a complex with IL10 (CORUM) [PMID 8407942, 10851054, 15561601]; IL10RB (CORUM) [PMID 9312047, 10851054, 15561601].